Organism: Mus musculus
Source: miEAA, miRWalk GO mature

microRNAs (6):
- mmu-miR-106b-5p
- mmu-miR-124-3p
- mmu-miR-145a-5p
- mmu-miR-17-5p
- mmu-miR-20a-5p
- mmu-miR-758-3p

microRNA set: GO0060512 prostate gland morphogenesis
